Lung Neoplasms
Rattus norvegicus, miEAA, miRWalk Diseases mature

microRNAs (2):
- rno-miR-126a-3p
- rno-miR-126a-5p
